# GOBP_REGULATION_OF_CARBOHYDRATE_CATABOLIC_PROCESS

Organism: Homo sapiens
Source: MSigDB 2026.2.Hs, GO biological process

regulation of carbohydrate catabolic process

Members (60):
- ACTN3 (actinin alpha 3)
- ADCY10 (adenylate cyclase 10)
- ALDOB (aldolase, fructose-bisphosphate B)
- APP (amyloid beta precursor protein)
- ARL2 (ARF like GTPase 2)
- ARNT (aryl hydrocarbon receptor nuclear translocator)
- CBFA2T3 (CBFA2/RUNX1 partner transcriptional co-repressor 3)
- EIF6 (eukaryotic translation initiation factor 6)
- EP300 (EP300 lysine acetyltransferase)
- FBP1 (fructose-bisphosphatase 1)
- FLCN (folliculin)
- GAPDHS (glyceraldehyde-3-phosphate dehydrogenase, spermatogenic)
- GCK (glucokinase)
- GCKR (glucokinase regulator)
- GIT1 (GIT ArfGAP 1)
- HDAC4 (histone deacetylase 4)
- HIF1A (hypoxia inducible factor 1 subunit alpha)
- IFNG (interferon gamma)
- IGF1 (insulin like growth factor 1)
- INS (insulin)
- INSR (insulin receptor)
- JMJD8 (jumonji domain containing 8)
- MLST8 (MTOR associated protein MLST8)
- MLXIPL (MLX interacting protein like)
- MTOR (mechanistic target of rapamycin kinase)
- NCOR1 (nuclear receptor corepressor 1)
- NUPR1 (nuclear protein 1, transcriptional regulator)
- OGT (O-linked N-acetylglucosamine (GlcNAc) transferase)
- P2RX7 (purinergic receptor P2X 7)
- PFKFB1 (6-phosphofructo-2-kinase/fructose-2,6-biphosphatase 1)
- PFKFB2 (6-phosphofructo-2-kinase/fructose-2,6-biphosphatase 2)
- PFKFB3 (6-phosphofructo-2-kinase/fructose-2,6-biphosphatase 3)
- PFKFB4 (6-phosphofructo-2-kinase/fructose-2,6-biphosphatase 4)
- PHKA1 (phosphorylase kinase regulatory subunit alpha 1)
- PHKG2 (phosphorylase kinase catalytic subunit gamma 2)
- PPARA (peroxisome proliferator activated receptor alpha)
- PPP1CA (protein phosphatase 1 catalytic subunit alpha)
- PPP1R3B (protein phosphatase 1 regulatory subunit 3B)
- PPP2CA (protein phosphatase 2 catalytic subunit alpha)
- PRKAA1 (protein kinase AMP-activated catalytic subunit alpha 1)
- PRKAA2 (protein kinase AMP-activated catalytic subunit alpha 2)
- PRKACA (protein kinase cAMP-activated catalytic subunit alpha)
- PRKAG1 (protein kinase AMP-activated non-catalytic subunit gamma 1)
- PRKAG2 (protein kinase AMP-activated non-catalytic subunit gamma 2)
- PRKAG3 (protein kinase AMP-activated non-catalytic subunit gamma 3)
- PRXL2C (peroxiredoxin like 2C)
- PSEN1 (presenilin 1)
- RPTOR (regulatory associated protein of MTOR complex 1)
- SCARB2 (scavenger receptor class B member 2)
- SIRT6 (sirtuin 6)
- SLC2A6 (solute carrier family 2 member 6)
- SLC4A4 (solute carrier family 4 member 4)
- SRC (SRC proto-oncogene, non-receptor tyrosine kinase)
- STING1 (stimulator of interferon response cGAMP interactor 1)
- TIGAR (TP53 induced glycolysis regulatory phosphatase)
- TP53 (tumor protein p53)
- TRIM63 (tripartite motif containing 63)
- UCHL1 (ubiquitin C-terminal hydrolase L1)
- ZBTB20 (zinc finger and BTB domain containing 20)
- ZBTB7A (zinc finger and BTB domain containing 7A)

Exact source: GO:0043470
